# SNX18

Organism: Homo sapiens
Source: miEAA, miRTarBase mature

microRNAs (9):
- hsa-miR-124-3p
- hsa-miR-193b-3p
- hsa-miR-3714
- hsa-miR-3910
- hsa-miR-3942-5p
- hsa-miR-4528
- hsa-miR-4703-5p
- hsa-miR-506-3p
- hsa-miR-548e-5p
